Organism: Sus scrofa
Source: Gene Ontology annotations
Aspect: molecular function
Evidence codes: IEA electronic annotation

Genes annotated directly (1):
- AGPS: enables, IEA

GO term: alkylglycerone-phosphate synthase activity
Catalysis of the reaction: 1-acyl-glycerone 3-phosphate + a long-chain alcohol = 1-alkyl-glycerone 3-phosphate + a long-chain acid anion.
Identifier: GO:0008609
Parent terms: is a transferase activity, transferring alkyl or aryl (other than methyl) groups
